Set: regulation of intracellular signal transduction (GO:1902531)
Species: Drosophila melanogaster
Database: FlyEnrichr library GO Biological Process 2018
Set type: genes annotated to a Gene Ontology biological process

Genes (24):
mbt, scw, daw, Rint1, Lst, Traf6, Pak3, key, DJ-1alpha, conu, Pak, P32, dnc, dpp, gbb, scyl, chrb, PIP4K, mav, RhoGAP5A, myo, rut, Actbeta, RhoGAP54D
